# nuclear RNA export factor complex

Organism: Aspergillus nidulans FGSC A4
Source: Gene Ontology annotations
Aspect: cellular component
Evidence codes: IEA electronic annotation

A protein complex that contains two proteins (know in several organisms, including Drosophila, as NXF1 and NXF2) and is required for the export of the majority of mRNAs from the nucleus to the cytoplasm; localized in the nucleoplasm and at both the nucleoplasmic and cytoplasmic faces of the nuclear pore complex; shuttles between the nucleus and the cytoplasm.

Genes annotated directly (1):
- ANIA_02737 (mRNA export factor mexA): part of, IEA

Identifier: GO:0042272
Synonyms: Mex67-Mtr2 complex; NXF1-NXT1 complex; TAP-p15 complex
Parent terms: is a nuclear protein-containing complex
